transcription by RNA polymerase III
Nakaseomyces glabratus CBS 138, Gene Ontology annotations

The synthesis of RNA from a DNA template by RNA polymerase III, originating at an RNAP III promoter.

Identifier: GO:0006383
Synonyms: transcription from Pol III promoter; transcription from RNA polymerase III promoter
Parent terms: is a DNA-templated transcription
Child terms with annotated genes: transcription initiation at RNA polymerase III promoter (6); termination of RNA polymerase III transcription (2)
Aspect: biological process
Evidence codes: IEA electronic annotation

Genes annotated directly: acts upstream of or within, IEA (9):
CAGL0M03487g CAGL0L03872g CAGL0G01584g CAGL0I07799g CAGL0A03630g CAGL0J05698g CAGL0L02799g CAGL0I03630g CAGL0B04125g

Further genes annotated to more specific terms (7):
- CAGL0A00803g
- CAGL0A02695g
- CAGL0F08151g
- CAGL0G10021g
- CAGL0H08415g
- CAGL0J09878g
- CAGL0L02849g
